Organism: Homo sapiens
Source: DisGeNET, all sources
Class: Anatomical Abnormality

Score 0.1 to 0.3 (16):
- AR (androgen receptor)
- EFNB1 (ephrin B1)
- IGF1R (insulin like growth factor 1 receptor)
- MAN2B1 (mannosidase alpha class 2B member 1)
- MGAT2 (alpha-1,6-mannosyl-glycoprotein 2-beta-N-acetylglucosaminyltransferase)
- NEB (nebulin)
- NOTCH3 (notch receptor 3)
- TNNT1 (troponin T1, slow skeletal type)
- OFD1 (OFD1 centriole and centriolar satellite protein)
- MED12 (mediator complex subunit 12)
- PQBP1 (polyglutamine binding protein 1)
- SELENON (selenoprotein N)
- TRPV4 (transient receptor potential cation channel subfamily V member 4)
- PIEZO2 (piezo type mechanosensitive ion channel component 2)
- GNPTAB (N-acetylglucosamine-1-phosphate transferase subunits alpha and beta)
- GNPTG (N-acetylglucosamine-1-phosphate transferase subunit gamma)

Disease: Abnormality of the rib cage
UMLS: C4025763
